Structure: MP3 precursor
Species: Drosophila melanogaster
Database: Alliance of Genome Resources curated wild-type expression
Description: Midline precursor neuron of the ventral nerve cord posterior to MP1 precursor. It divides once, during embryonic development, to give rise to the interneurons H-cell and the H-cell sib.
Identifier: FBbt:00001432
Synonyms: Midline precursor 3 cell; MP3 cell; UMI precursor; unpaired median interneuron precursor
Parent terms: is a embryonic ventral midline neuroblast

Genes expressed here (10):
- elav (embryonic lethal abnormal vision): (embryonic stage 11, immunohistochemistry) PMID:16631157
- l(1)sc (lethal of scute): (embryonic stage 10, immunohistochemistry) PMID:21558367; (embryonic stage 11, immunohistochemistry) PMID:21558367
- nub (nubbin): (embryonic stage 11, RNA in situ) PMID:16631157
- pdm2 (POU domain protein 2): (embryonic stage 11, RNA in situ) PMID:16631157
- pros (prospero): (embryonic stage 11, immunohistochemistry) PMID:16631157
- sc (scute): (embryonic stage 11, immunohistochemistry) PMID:21558367; (embryonic stage 10, immunohistochemistry) PMID:21558367
- SoxN (SoxNeuro): (embryonic stage 11, RNA in situ) PMID:16631157
- spdo (sanpodo): (embryonic stage 11, immunohistochemistry) PMID:16631157
- wor (worniu): (embryonic stage 11, RNA in situ) PMID:16631157
- zfh1 (Zn finger homeodomain 1): (embryonic stage 11, RNA in situ) PMID:16631157
